Disease: Male Genital Neoplasms
Species: Homo sapiens
Database: Rat Genome Database disease ontology annotations
Description: Tumor or cancer of the MALE GENITALIA.
Identifier: DOID:9003125
Synonyms: male genital neoplasm; male reproductive system neoplasm; neoplasm of male genital organ; tumor of male reproductive system
Parent terms: is a male reproductive system disease; is a Urogenital Neoplasms
Child terms with annotated genes: male reproductive organ benign neoplasm (7); male reproductive organ cancer (1583); Prostatic Neoplasms (1898); Penile Neoplasms (7); Testicular Neoplasms (220)
Further genes annotated only to more specific terms: 2071
Evidence codes: IEP expression pattern

Genes annotated directly (1):
- WT1 (WT1 transcription factor): IEP PMID:19543245
